Organism: Homo sapiens
Source: MSigDB 2026.2.Hs, Human Phenotype Ontology

Members (35):
ACP5, B3GALT6, CCN2, CCN6, CHST3, COG4, COL10A1, COL2A1, COL9A1, COL9A2, COL9A3, COMP, EIF2AK3, EXOC6B, GNPAT, GORAB, IDH1, KIF22, LOXL3, MIR140, MMP13, NANS, PAPSS2, PDE4D, POLR3A,
RNU4ATAC, SLC10A7, SLC13A1, SLC29A3, SLC39A13, TCIRG1, TNFRSF11A, TRAPPC2, ZBTB20, ZFX

Gene list: HP_IRREGULAR_VERTEBRAL_ENDPLATES
Irregular vertebral endplates. An irregular surface of the vertebral end plates, which are normally relatively smooth. [https://orcid.org/0000-0002-0736-9199]
Exact source: HP:0003301
